Organism: Mus musculus
Source: Enrichr library MGI Mammalian Phenotype Level 4 2024
Set type: genes associated with a phenotype
Resource: http://www.informatics.jax.org/

Genes (21):
Igf2bp2, Ifng, Espl1, Cdkn2a, Bub1, Stk11, Aggf1, Esam, Trp53, Mmp9, Adam15, Spn, Cd47, Chd1l, Sell, Il10, Trap1, MIR301A, Myc, Brca2, Tnfrsf1a

Set: Decreased Tumor Incidence MP:0002052
